Renpenning syndrome
Mus musculus, Alliance of Genome Resources disease annotations

An intellectual disability that is characterized by small head size (microcephaly), long narrow face, short stature, small testes, and intellectual deficit which follows X-linked inheritance and presents most often in males.

Identifier: DOID:0060179
Synonyms: Golabi-Ito-Hall syndrome; Hamel Cerebropalatocardiac Syndrome; MRX55; MRXS3; MRXS8; Porteous Syndrome
Parent terms: is a syndromic X-linked intellectual disability; is a X-linked recessive disease; is a cerebral palsy
Evidence codes: IEA electronic annotation; TAS traceable author statement

Associated genes (1):
- Pqbp1 (polyglutamine binding protein 1): implicated via orthology, IEA based on PQBP1 (Hsa), pqbp-1.1 (Cel) | implicated, TAS (Pqbp1<tm1.1Hiok>) PMID:25070536; TAS (Pqbp1<em2Jhhan>) PMID:41507200
